Organism: Mus musculus
Source: miEAA, GO Annotations indirect mature

microRNAs (8):
- mmu-miR-290a-5p
- mmu-miR-339-5p
- mmu-miR-10b-5p
- mmu-miR-1955-5p
- mmu-miR-292a-5p
- mmu-miR-504-5p
- mmu-miR-3090-3p
- mmu-miR-10a-5p

microRNA set: positive regulation of axo-dendritic protein transport (GO:1905128)
